# kawasaki disease

Organism: Homo sapiens
Source: Harmonizome dataset DISEASES Experimental Gene-Disease Association Evidence Scores
Set type: disease
Association: gene-disease associations by integrating evidence from experimental studies
Measurement: genetic association by data aggregation from genome-wide association and other genetic association studies

A lymphadenitis characterized by swelling of cervical lymph nodes in infants and young children and inflammation of medium-sized blood vessels located_in body, has_symptom fever, has_symptom congestion of ocular conjunctivae, has_symptom reddening of lips, has_symptom reddening of oral cavity, has_symptom protuberance of tongue papillae and has_symptom edema of extremities. (Human Disease Ontology, DOID_13378)

Genes (17):
- BLK (BLK proto-oncogene, Src family tyrosine kinase)
- ITPKC (inositol-trisphosphate 3-kinase C)
- HLA-DOB (major histocompatibility complex, class II, DO beta)
- FCGR2A (Fc gamma receptor IIa)
- MIA (MIA SH3 domain containing)
- CENPU (centromere protein U)
- CD40 (CD40 molecule)
- TECRL (trans-2,3-enoyl-CoA reductase like)
- MED30 (mediator complex subunit 30)
- NAALADL2 (N-acetylated alpha-linked acidic dipeptidase like 2)
- DAB1 (DAB adaptor protein 1)
- PELI1 (pellino E3 ubiquitin protein ligase 1)
- ZFHX3 (zinc finger homeobox 3)
- IGHV2-70 (immunoglobulin heavy variable 2-70)
- BTBD1 (BTB domain containing 1)
- MRPS22 (mitochondrial ribosomal protein S22)
- PPM1L (protein phosphatase, Mg2+/Mn2+ dependent 1L)
